Set: GOCC_TRANSFORMING_GROWTH_FACTOR_BETA_LIGAND_RECEPTOR_COMPLEX
Species: Mus musculus
Database: MSigDB 2026.2.Mm, GO cellular component
Description: transforming growth factor beta ligand-receptor complex
Exact source: GO:0070021

Members (5):
- Ceacam2 (CEA cell adhesion molecule 2)
- Tgfb3 (transforming growth factor, beta 3)
- Tgfb1 (transforming growth factor, beta 1)
- Tgfbr2 (transforming growth factor, beta receptor II)
- Tgfbr1 (transforming growth factor, beta receptor I)
